Organism: Mus musculus
Source: miEAA, GO Annotations indirect mature

microRNAs (109):
mmu-let-7b-5p mmu-miR-10a-5p mmu-miR-10b-5p mmu-miR-1187 mmu-miR-1193-3p mmu-miR-1195 mmu-miR-1198-5p mmu-miR-1199-5p mmu-miR-122-5p mmu-miR-124-3p mmu-miR-124-5p mmu-miR-125a-5p mmu-miR-125b-5p mmu-miR-129-1-3p mmu-miR-129-2-3p mmu-miR-129-5p mmu-miR-136-5p mmu-miR-139-5p mmu-miR-140-3p mmu-miR-15a-5p mmu-miR-17-5p mmu-miR-181a-5p mmu-miR-181b-5p mmu-miR-1843a-5p mmu-miR-188-5p
mmu-miR-1896 mmu-miR-1905 mmu-miR-1967 mmu-miR-199a-5p mmu-miR-19a-3p mmu-miR-19b-3p mmu-miR-1a-3p mmu-miR-206-3p mmu-miR-223-3p mmu-miR-24-3p mmu-miR-26a-5p mmu-miR-290a-5p mmu-miR-292a-5p mmu-miR-296-5p mmu-miR-29b-1-5p mmu-miR-301b-3p mmu-miR-3059-5p mmu-miR-3064-5p mmu-miR-3071-5p mmu-miR-3073a-5p mmu-miR-3082-5p mmu-miR-3085-3p mmu-miR-3086-3p mmu-miR-3089-5p mmu-miR-324-3p
mmu-miR-324-5p mmu-miR-326-3p mmu-miR-329-3p mmu-miR-335-3p mmu-miR-335-5p mmu-miR-339-5p mmu-miR-340-5p mmu-miR-342-3p mmu-miR-3470a mmu-miR-3471 mmu-miR-34b-5p mmu-miR-351-5p mmu-miR-362-3p mmu-miR-362-5p mmu-miR-375-3p mmu-miR-377-3p mmu-miR-3971 mmu-miR-425-5p mmu-miR-433-3p mmu-miR-466a-5p mmu-miR-466d-5p mmu-miR-466e-5p mmu-miR-466f-3p mmu-miR-466h-5p mmu-miR-466i-5p
mmu-miR-466j mmu-miR-466k mmu-miR-466l-5p mmu-miR-466m-5p mmu-miR-466n-5p mmu-miR-466p-5p mmu-miR-466q mmu-miR-467f mmu-miR-470-5p mmu-miR-5098 mmu-miR-5099 mmu-miR-5101 mmu-miR-511-3p mmu-miR-5126 mmu-miR-5135 mmu-miR-532-3p mmu-miR-541-5p mmu-miR-546 mmu-miR-665-3p mmu-miR-669a-3-3p mmu-miR-669a-3p mmu-miR-669c-3p mmu-miR-669m-3p mmu-miR-669m-5p mmu-miR-669o-3p
mmu-miR-670-5p mmu-miR-673-3p mmu-miR-686 mmu-miR-692 mmu-miR-706 mmu-miR-709 mmu-miR-7b-5p mmu-miR-804 mmu-miR-9-5p

microRNA set: endoplasmic reticulum-Golgi intermediate compartment (GO:0005793)
